Organism: Homo sapiens
Source: Harmonizome dataset PFOCR Pathway Figure Associations 2023
Set type: pathway

Genes (10):
TGFB2, SMAD4, GLI1, CCND1, SUFU, SMO, PTHLH, GLI2, WNT5A, SMAD3

Gene list: PMC3165102__F1
TGFB/SMAD/GLI2 signaling axis in cancer progression and metastasis (Pathway Figure Optical Character Recognition, )
Study: PMC3165102
Link: https://pfocr.wikipathways.org/figures/PMC3165102__F1.html
